Disease: long chain 3-hydroxyacyl-CoA dehydrogenase deficiency
Species: Homo sapiens
Database: Rat Genome Database disease ontology annotations
Description: A lipid metabolism disorder characterized by early-onset cardiomyopathy, hypoglycemia, neuropathy, and pigmentary retinopathy, and sudden death that has material basis in homozygous or compound heterozygous mutations in the gene encoding long-chain hydroxyacyl-CoA dehydrogenase. The effect of the mutation on enzyme activity results solely from a deficiency in long-chain 3-hydroxyacyl-CoA dehydrogenase.
Identifier: DOID:0061186
Synonyms: deficiency of long-chain 3-hydroxyacyl-coenzyme A dehydrogenase; deficiency of long-chain acyl-CoA dehydrogenase; LCHADD; LCHAD deficiency; LCHAD deficiency with maternal acute fatty liver of pregnancy; long-chain acyl-CoA dehydrogenase deficiency
Parent terms: is a autosomal recessive disease; is a lipid metabolism disorder
Evidence codes: IAGP association of genotype and phenotype; ISS sequence or structural similarity

Genes annotated directly (3):
- HADHA (hydroxyacyl-CoA dehydrogenase trifunctional multienzyme complex subunit alpha): IAGP from ClinVar; IAGP from OMIM; IAGP from ClinVar PMID:10352164; 14 more
- ACADL (acyl-CoA dehydrogenase long chain): IAGP from ClinVar PMID:25741868
- HMGCL (3-hydroxy-3-methylglutaryl-CoA lyase): IAGP from ClinVar; IAGP from ClinVar PMID:10916782; IAGP from ClinVar PMID:11129331; 9 more
